# enlarged ileum

Organism: Mus musculus
Source: Mouse Genome Informatics, Mammalian Phenotype annotations of single-gene genotypes

increased size of the portion of the small intestine that extends from the jejunum to the colon

Genes whose perturbation gives this phenotype (3):
- Cldn15 (claudin 15): Cldn15<tm1Sats>/Cldn15<tm1Sats> PMID:18242218
- Slc29a3 (solute carrier family 29 (nucleoside transporters), member 3): Slc29a3<em1(IMPC)Mbp>/Slc29a3<em1(IMPC)Mbp>
- Tmem248 (transmembrane protein 248): Tmem248<tm1.1(KOMP)Vlcg>/Tmem248<tm1.1(KOMP)Vlcg>

Further genes annotated to more specific terms (1):
Cftr

Identifier: MP:0009483
Synonyms: increased ileum size
Parent terms: is a abnormal ileum morphology
Child terms with annotated genes: ileum hypertrophy (1)
